Gene set: sptlc2
Organism: Homo sapiens
Source: Harmonizome dataset GeneRIF Biological Term Annotations
Set type: biological term
Association: gene-biological term associations from literature-supported statements describing functions of genes
Measurement: association by literature curation
serine palmitoyltransferase, long chain base subunit 2. This gene encodes a long chain base subunit of serine palmitoyltransferase. Serine palmitoyltransferase, which consists of two different subunits, is the key enzyme in sphingolipid biosynthesis. It catalyzes the pyridoxal-5-prime-phosphate-dependent condensation of L-serine and palmitoyl-CoA to 3-oxosphinganine. Mutations in this gene were identified in patients with hereditary sensory neuropathy type I. [provided by RefSeq, Mar 2011] (NCBI Entrez Gene Database, 9517)

Genes (3):
- SPTLC1 (serine palmitoyltransferase long chain base subunit 1)
- SPTLC2 (serine palmitoyltransferase long chain base subunit 2)
- SPTLC3 (serine palmitoyltransferase long chain base subunit 3)
